Disease: Male sterility
Species: Homo sapiens
Database: DisGeNET, curated associations
UMLS: C0917731
Class: Finding

Associated genes (48):
- AHR (aryl hydrocarbon receptor): score 0.30; CTD; 1 papers
- ALDH2 (aldehyde dehydrogenase 2 family member): score 0.30; CTD; 1 papers
- AR (androgen receptor): score 0.30; CTD; 3 papers
- BAX (BCL2 associated X, apoptosis regulator): score 0.30; CTD; 1 papers
- BCL2 (BCL2 apoptosis regulator): score 0.30; CTD; 1 papers
- CBL (Cbl proto-oncogene): score 0.30; CTD; 1 papers
- CFTR (CF transmembrane conductance regulator): score 0.30; CTD; 2 papers
- CYP1A1 (cytochrome P450 family 1 subfamily A member 1): score 0.30; CTD; 1 papers
- CYP17A1 (cytochrome P450 family 17 subfamily A member 1): score 0.30; CTD; 1 papers
- ACE (angiotensin I converting enzyme): score 0.30; CTD; 1 papers
- TSC22D3 (TSC22 domain family member 3): score 0.30; CTD; 1 papers
- ENO1 (enolase 1): score 0.30; CTD; 1 papers
- STX2 (syntaxin 2): score 0.30; CTD; 1 papers
- ESR1 (estrogen receptor 1): score 0.30; CTD; 2 papers
- FSHB (follicle stimulating hormone subunit beta): score 0.30; CTD; 1 papers
- NR5A1 (nuclear receptor subfamily 5 group A member 1): score 0.30; CTD; 1 papers
- GNRH1 (gonadotropin releasing hormone 1): score 0.30; CTD; 1 papers
- GPX4 (glutathione peroxidase 4): score 0.30; CTD; 2 papers
- HOXD11 (homeobox D11): score 0.30; CTD; 1 papers
- LDHC (lactate dehydrogenase C): score 0.30; CTD; 2 papers
- LHB (luteinizing hormone subunit beta): score 0.30; CTD; 3 papers
- LHCGR (luteinizing hormone/choriogonadotropin receptor): score 0.30; CTD; 1 papers
- MDM2 (MDM2 proto-oncogene): score 0.30; CTD; 1 papers
- MTHFR (methylenetetrahydrofolate reductase): score 0.30; CTD; 1 papers
- MTR (5-methyltetrahydrofolate-homocysteine methyltransferase): score 0.30; CTD; 1 papers
- MTRR (5-methyltetrahydrofolate-homocysteine methyltransferase reductase): score 0.30; CTD; 1 papers
- NOS3 (nitric oxide synthase 3): score 0.30; CTD; 1 papers
- OGG1 (8-oxoguanine DNA glycosylase): score 0.30; CTD; 1 papers
- POLG (DNA polymerase gamma, catalytic subunit): score 0.30; CTD; 1 papers
- PON1 (paraoxonase 1): score 0.30; CTD; 2 papers
- RAD23B (RAD23 nucleotide excision repair protein B): score 0.30; CTD; 1 papers
- SELENOP (selenoprotein P): score 0.30; CTD; 1 papers
- SOD2 (superoxide dismutase 2): score 0.30; CTD; 1 papers
- AURKC (aurora kinase C): score 0.30; CTD; 1 papers
- TP53 (tumor protein p53): score 0.30; CTD; 1 papers
- KMT2D (lysine methyltransferase 2D): score 0.30; CTD; 1 papers
- CDC14A (cell division cycle 14A): score 0.30; CTD; 1 papers
- NR1H4 (nuclear receptor subfamily 1 group H member 4): score 0.30; CTD; 1 papers
- CST8 (cystatin 8): score 0.30; CTD; 1 papers
- TDRD7 (tudor domain containing 7): score 0.30; CTD; 1 papers
- DROSHA (drosha ribonuclease III): score 0.30; CTD; 1 papers
- ELOVL2 (ELOVL fatty acid elongase 2): score 0.30; CTD; 1 papers
- NSUN7 (NOP2/Sun RNA methyltransferase family member 7): score 0.30; CTD; 1 papers
- TAS1R3 (taste 1 receptor member 3): score 0.30; CTD; 1 papers
- DNAAF4 (dynein axonemal assembly factor 4): score 0.30; CTD; 1 papers
- NANOS2 (nanos C2HC-type zinc finger 2): score 0.30; CTD; 1 papers
- GNAT3 (G protein subunit alpha transducin 3): score 0.30; CTD; 1 papers
- ENO4 (enolase 4): score 0.30; CTD; 1 papers
